Organism: Rattus norvegicus
Source: Rat Genome Database disease ontology annotations
Evidence codes: ISO sequence orthology

Genes annotated directly (1):
- Rbsn (rabenosyn, RAB effector): ISO from ClinVar; ISO from OMIM

Disease: congenital myelofibrosis with anemia, neutropenia, developmental delay, and ocular abnormalities
A syndrome characterized by hematologic abnormalities apparent in infancy including neutropenia, anemia, and variable thrombocytopenia; myelofibrosis; severe neurodevelopmental delay with absent speech and inability to walk; delayed bone age; ocular abnormalities; and dysmorphic facial features that has material basis in homozygous mutation in the RBSN gene on chromosome 3p25.
Identifier: DOID:0070854
Synonyms: congenital myelofibrosis with anemia, neutropenia, developmental delay, and ocular abnormalities; MFANDO; MYELOFIBROSIS, CONGENITAL, WITH ANEMIA, NEUTROPENIA, DEVELOPMENTAL DELAY, AND
Parent terms: is a autosomal recessive disease; is a neutropenia; is a syndrome; is a anemia; is a Neurodevelopmental Disorders; is a Familial Myelofibrosis; is a Eye Abnormalities
